Relations of Homo sapiens LRMDA in curated interaction databases, through Pathway Commons

LRMDA interacts with AP1M1 (BioGRID) [PMID 32296183]; EXOSC5 (BioGRID) [PMID 32296183]; KIF14 (BioGRID) [PMID 31586073]; RAB32 (BioGRID) [PMID 32296183]; RABIF (BioGRID) [PMID 32296183].